# TLX2 (T cell leukemia homeobox 2)

Organism: Homo sapiens
Source: ChEA3 tissue library, prostate
Content: genes co-expressed with the factor in samples of this tissue

Co-expressed genes (300):
NECAP1P2, SAP18P3, DAP3P1, GPR62, MTND3P17, CDKL4, HSD3BP2, AC073069.2, MYL6BP1, RP11-27M5.1, LYG2, RPL39P18, TPMTP2, AC092664.1, OR2T8, SLC22A14, LCE5A, RP11-466F5.4, ASS1P2, MTCO3P43, RP11-479F13.1, WDR64, SLC22A13, EEF1B2P7, RP5-935K16.2,
RP11-341N2.5, AC017028.1, CFAP141, SNRPFP4, UQCRBP2, RP11-466F5.3, OSTCP2, CPO, CYCSP10, RP11-107G24.3, RP3-435K13.1, RPL23AP92, AC016717.1, RP11-365O16.5, OR2M4, AC092162.2, DYNLT3P2, RP4-775D17.1, GLULP6, MTCO1P54, RP11-690I21.1, OR2L3, AC108032.1, RPL12P44, RPS29P6,
AC007559.1, RP11-88L20.1, RP11-548N1.1, ECEL1P1, AC018867.1, AC110754.3, GHC-210E9.2, LYZL4, AC104306.1, RP11-393M18.5, MTND3P5, AC083855.5, SULT6B1, RP11-136C24.1, C2orf66, AC068135.1, ATP6V0E1P2, SLAMF6P1, AC074290.1, UBBP2, RP11-6C10.1, MTND4LP14, FDPSP1, AC098828.3, AC009477.7,
AC006461.2, RPL5P7, RP11-423F24.3, OR7E121P, NDUFA3P3, PCED1CP, DPPA3P1, AC066692.3, RP11-32P22.1, IL19, RP11-815I22.1, RPL36AP13, AC114760.1, RP11-537E18.1, MTND6P24, CTD-2342N23.2, AC068042.1, MTATP6P26, KB-1592A4.16, TMSB10P1, CTD-2272D18.2, AC094019.4, RP11-564A8.8, AK2P2, PTGES3P2,
ABCG8, RP11-565J7.1, PGAM1P4, OR2L9P, NRBF2P2, SETP9, RP11-134C1.1, AC093162.3, DUTP6, MTCO2P17, TAF13P2, OR2L1P, KRT18P52, RP5-926E3.1, KRT18P17, RP4-612B18.1, MTCO3P17, AC009303.3, RP13-685P2.7, RPL23AP60, HNRNPA1P47, RP11-68I18.2, FOXE3, SETP8, PPP2R2DP1,
DUSP5P1, NPM1P48, RP5-1087E8.2, AC069154.4, AC013399.3, AC017078.1, AC108463.2, AC005539.2, FAM228A, AC010150.1, OR2AK2, RP4-800M22.2, OR7E28P, RP11-439E19.6, SNX18P4, AC008171.1, RP11-608O8.2, OR2T32P, CYP4F60P, RPL34P6, GMCL1P2, MTCO2P16, AGPS-DT, SEC13P1, AC109829.1,
RPS7P3, SULT1C2P2, KRT8P15, MTND3P2, NTSR2, ENTR1P2, RPL18AP7, GSTM3P2, RP11-311B14.1, RP11-173A6.2, PDCL3P6, MTND5P18, RP4-800M22.4, AC073415.2, AC074117.13, MTATP6P16, MTND5P30, LIMS4, MTATP6P17, GPR75-ASB3, OR2L8, RPS15AP12, COX6CP14, RP11-585F1.6, AC067940.1,
LYARP1, RP11-277B15.1, FCRL4, PHB1P11, PROKR1, USP29, RP11-122G18.7, RP11-55K22.2, FUCA1P1, OR2L6P, RP11-363I22.3, RP11-586E1.1, KRT18P39, AC017083.2, AC007256.5, VWC2L, RP11-421N8.1, FAM194C, MTND5P21, AC006994.1, AC105402.3, RP11-426K3.1, NBPF5P, FO538757.2, AC009336.19,
AC012512.1, MTND5P35, FTH1P3, RP11-488L18.3, EMX1, GABRR1, CIMIP6, PGBD4P8, POLHP1, MTND4P26, AC064836.3, EEF1A1P32, SPMIP3, RP11-488L18.6, NXPH2, SEPTIN7P9, RP11-739N20.3, RPL21P32, ARPC3P2, RP11-448G4.2, RP11-267J23.1, RP11-760D2.13, RDH8, MTND5P14, AC079248.1,
BANF1P4, AC073410.1, ECEL1, RP11-415K20.1, AC067945.3, CLK3P2, AC092641.2, TGIF2P1, ADORA2BP1, NHLH1, AKR7A2P1, RP11-565P22.6, RP11-291L19.1, LDHAP2, UBE2D3P2, RP5-934G17.6, PLGLA, RPL23AP36, RP11-29H23.7, AL132640.1, RP11-562I5.2, RP11-136C24.3, WASF4P, LEFTY1, GAPDHP20,
VDAC1P4, OR2L2, OR2L13, AC017079.4, RP11-512G4.1, AC007279.2, ECEL1P2, RP11-629F19.1, AC007387.2, CCR9, BEST2, LBX2, MAP3K19, RP11-395P16.1, RP4-631H13.4, OR13Z2P, XXCOS-LUCA11.5, RPL23AP23, RP1-102G20.4, DRC7, IQCF1, AADACL3, AC090945.1, AC092798.2, RP11-46A10.8,
RP13-1056D16.2, RPL21P33, VIL1, RP11-287D1.3, AC105402.2, LYG1, RP11-275I14.2, AC114812.9, ARSF, VSX1, PRLH, ERICH2, MTCO1P17, RP11-353H3.1, RPSAP12, RPS17P8, CTD-2248H3.1, AC110299.5, AC021016.7, RP11-378J18.6, AC016700.6, RARS1P1, ESPNL, AC007389.1, RP11-349N19.2
